Organism: Mus musculus
Source: Rat Genome Database disease ontology annotations
Evidence codes: IAGP association of genotype and phenotype; IEP expression pattern; IMP mutant phenotype; ISO sequence orthology

Genes annotated directly (113):
- Rhoa (ras homolog family member A): ISO PMID:16492715
- Zc3h12a (zinc finger CCCH type containing 12A): IAGP from MouseDO
- Cxcl9 (C-X-C motif chemokine ligand 9): ISO from CTD PMID:18422935
- Lep (leptin): ISO PMID:16093869
- Ren1 (renin 1 structural): ISO PMID:22266601
- Il12rb1 (interleukin 12 receptor, beta 1): susceptibility, IEP PMID:23910013
- Abca1 (ATP-binding cassette, sub-family A member 1): ISO PMID:28660384
- Fas (Fas cell surface death receptor): ISO PMID:26429926
- Muc2 (mucin 2): ISO PMID:18507686
- Cd3d (CD3 antigen, delta polypeptide): ISO from CTD PMID:18422935
- Rela (Rela proto-oncogene, NFKB subunit): ISO from CTD PMID:30026087 | disease progression, ISO PMID:21275501
- Cxcr5 (C-X-C motif chemokine receptor 5): ISO from CTD PMID:21399635
- Lox (lysyl oxidase): ISO from CTD PMID:16023247
- Hmox1 (heme oxygenase 1): ISO PMID:12114196
- Jak2 (Janus kinase 2): treatment, ISO PMID:24619965
- Ifng (interferon gamma): ISO PMID:17158635
- Cd14 (CD14 antigen): disease progression, ISO PMID:21275501
- Cenpb (centromere protein B): ISO PMID:8911074
- Mmp3 (matrix metallopeptidase 3): treatment, ISO PMID:20056896
- Ccl5 (C-C motif chemokine ligand 5): ISO from CTD PMID:12126966; ISO PMID:15770052
- Cpeb4 (cytoplasmic polyadenylation element binding protein 4): ISO PMID:26627607
- Col1a1 (collagen, type I, alpha 1): treatment, ISO PMID:20056896
- Tnf (tumor necrosis factor): ISO PMID:17158635; ISO PMID:9047083 | disease progression, ISO PMID:21275501
- Cd80 (CD80 antigen): ISO from CTD PMID:21399635
- Mmp2 (matrix metallopeptidase 2): treatment, ISO PMID:20056896
- Utp4 (UTP4 small subunit processome component): ISO PMID:12417987
- Cftr (CF transmembrane conductance regulator): ISO from ClinVar PMID:10639207
- Spint2 (serine protease inhibitor, Kunitz type 2): IEP PMID:21898507
- Cdh5 (cadherin 5): ISO from CTD PMID:18422935
- Il10 (interleukin 10): ISO PMID:17158635
- Map3k14 (mitogen-activated protein kinase kinase kinase 14): IAGP from MouseDO
- Mir223 (microRNA 223): severity, ISO PMID:28886078
- Foxp3 (forkhead box P3): ISO PMID:17158635
- Il6 (interleukin 6): disease progression, ISO PMID:21275501
- Slco1c1 (solute carrier organic anion transporter family, member 1c1): ISO PMID:15770136
- Dnase1 (deoxyribonuclease I): ISO PMID:28263100
- Mas1 (MAS1 proto-oncogene, G protein-coupled receptor): ISO PMID:17532087
- Nfkb1 (nuclear factor of kappa light polypeptide gene enhancer in B cells 1, p105): ISO from CTD PMID:21399635
- Msn (moesin): ISO PMID:16492715
- Tlr9 (toll-like receptor 9): ISO PMID:23026026
- Ccn2 (cellular communication network factor 2): ISO PMID:19371232
- Mmel1 (membrane metalloendopeptidase like 1): ISO from CTD PMID:20639879
- Dag1 (dystroglycan 1): ISO PMID:12177244
- Cygb (cytoglobin): ISO from CTD PMID:30026087
- Entpd2 (ectonucleoside triphosphate diphosphohydrolase 2): ISO from CTD PMID:15651265; ISO PMID:15651265
- Krt18 (keratin 18): severity, ISO PMID:26110613
- Tnfrsf1a (tumor necrosis factor receptor superfamily, member 1a): ISO from CTD PMID:21399635
- Agt (angiotensinogen): ISO PMID:17532087
- Sod2 (superoxide dismutase 2, mitochondrial): ISO PMID:1682406
- Tyk2 (tyrosine kinase 2): ISO from CTD PMID:22961000
- Keap1 (kelch-like ECH-associated protein 1): ISO from CTD PMID:30026087
- Stat4 (signal transducer and activator of transcription 4): ISO from CTD PMID:21399635 | susceptibility, ISO PMID:24648611; ISO PMID:26084578; ISO PMID:28395724
- Il4 (interleukin 4): treatment, ISO PMID:20442198
- Abcb4 (ATP-binding cassette, sub-family B member 4): ISO from CTD PMID:20040336 | disease progression, ISO PMID:18671305 | treatment, IMP PMID:21209952
- Cdkn1a (cyclin dependent kinase inhibitor 1A): ISO PMID:18456456
- Ca1 (carbonic anhydrase 1): ISO PMID:12806141
- Mmp13 (matrix metallopeptidase 13): treatment, ISO PMID:20056896
- Ubd (ubiquitin D): ISO from CTD PMID:18422935
- Nfe2l2 (nuclear factor, erythroid derived 2, like 2): ISO from CTD PMID:30026087
- Ace (angiotensin I converting enzyme): ISO PMID:19389807
- Mmp9 (matrix metallopeptidase 9): treatment, ISO PMID:20056896
- Il1b (interleukin 1 beta): disease progression, ISO PMID:21275501
- Lbr (lamin B receptor): ISO PMID:8550049
- Krt7 (keratin 7): ISO from CTD PMID:21681009
- Tgfb1 (transforming growth factor, beta 1): ISO from CTD PMID:30026087
- Abcg2 (ATP binding cassette subfamily G member 2 (Junior blood group)): ISO from CTD PMID:15542527
- Pde5a (phosphodiesterase 5A, cGMP-specific): ISO PMID:17610866
- H2-Aa (histocompatibility 2, class II antigen A, alpha): susceptibility, ISO PMID:15713222
- Slc51b (solute carrier family 51, beta subunit): ISO from CTD PMID:16423920
- Nos3 (nitric oxide synthase 3, endothelial cell): ISO from CTD PMID:30026087 | treatment, ISO PMID:20132096
- Spib (Spi-B transcription factor (Spi-1/PU.1 related)): ISO from CTD PMID:20639880
- Il10ra (interleukin 10 receptor, alpha): ISO PMID:12016123
- Cxcl10 (C-X-C motif chemokine ligand 10): ISO from CTD PMID:18422935
- Gch1 (GTP cyclohydrolase 1): treatment, ISO PMID:20132096
- Nr3c1 (nuclear receptor subfamily 3, group C, member 1): ISO PMID:15635817
- Mir21a (microRNA 21a): severity, ISO PMID:28886078
- Aqp4 (aquaporin 4): ISO PMID:20451280
- Lepr (leptin receptor): ISO PMID:16093869
- Nr1h4 (nuclear receptor subfamily 1, group H, member 4): susceptibility, ISO PMID:29968724
- Icam1 (intercellular adhesion molecule 1): ISO PMID:11280567 | treatment, IMP PMID:10051478
- Hamp (hepcidin antimicrobial peptide): ISO PMID:19652645 | treatment, ISO PMID:23704825
- Igfbp1 (insulin-like growth factor binding protein 1): ISO from CTD PMID:18422935
- Nos2 (nitric oxide synthase 2, inducible): ISO PMID:21903766; ISO from CTD PMID:30026087
- Ctla4 (cytotoxic T-lymphocyte-associated protein 4): disease progression, ISO PMID:21594562 | susceptibility, ISO PMID:10782900; ISO PMID:16584111
- Rock2 (Rho-associated coiled-coil containing protein kinase 2): ISO PMID:16492715
- Mapk14 (mitogen-activated protein kinase 14): ISO from CTD PMID:30026087
- Abcc2 (ATP-binding cassette, sub-family C member 2): ISO from CTD PMID:15542527; ISO PMID:15770136
- Tjp2 (tight junction protein 2): ISO from ClinVar PMID:25741868
- Cxcl15 (C-X-C motif chemokine ligand 15): ISO PMID:21731723
- Sell (selectin, lymphocyte): ISO PMID:11280567
- Cd68 (CD68 antigen): disease progression, ISO PMID:21275501
- Alb (albumin): ISO from CTD PMID:30026087
- Loxl2 (lysyl oxidase-like 2): ISO from CTD PMID:16023247
- Il12a (interleukin 12a): ISO from CTD PMID:20639880 | susceptibility, ISO PMID:19458352; ISO PMID:27175695 | treatment, ISO PMID:23433321
- Il12b (interleukin 12b): ISO from CTD PMID:20639880
- Rps6kb1 (ribosomal protein S6 kinase B1): ISO PMID:15769867
- Spint1 (serine protease inhibitor, Kunitz type 1): IEP PMID:21898507
- Slc4a2 (solute carrier family 4 (anion exchanger), member 2): ISO from CTD PMID:18188457
- Nup62 (nucleoporin 62): severity, ISO PMID:12753810
- Clec16a (C-type lectin domain family 16, member A): ISO from CTD PMID:21399635
- Vdr (vitamin D (1,25-dihydroxyvitamin D3) receptor): ISO from GAD PMID:15118671 | susceptibility, ISO PMID:15683428; ISO PMID:19376604
- Hhip (Hedgehog-interacting protein): ISO PMID:18375471
- Cpeb1 (cytoplasmic polyadenylation element binding protein 1): ISO PMID:26627607
- Hif1a (hypoxia inducible factor 1, alpha subunit): ISO from CTD PMID:22271822
- Vegfa (vascular endothelial growth factor A): ISO PMID:26615570; ISO PMID:26627607
- Nsa2 (NSA2 ribosome biogenesis homolog): ISO from CTD PMID:18422935
- Met (met proto-oncogene, receptor tyrosine kinase): severity, IMP PMID:19208365
- Ppargc1a (peroxisome proliferative activated receptor, gamma, coactivator 1 alpha): ISO
- Slc51a (solute carrier family 51, alpha subunit): ISO from CTD PMID:16423920
- Dennd1b (DENN domain containing 1B): ISO from CTD PMID:21399635
- Ca2 (carbonic anhydrase 2): ISO PMID:12806141
- Il7r (interleukin 7 receptor): ISO from CTD PMID:21399635
- Ace2 (angiotensin converting enzyme 2): ISO PMID:17532087

Shown not to apply (2):
- Ctla4 : no association, ISO PMID:17482523
- Stat4 : no association, ISO PMID:24648611

Further genes annotated to more specific terms (1):
Il12rb2

Disease: primary biliary cholangitis
A liver cirrhosis characterized by chronic and slow progressive destruction of intrahepatic bile ducts.
Identifier: DOID:12236
Synonyms: biliary cirrhosis; biliary liver cirrhosis; cholestatic cirrhosis; chronic nonsuppurative destructive cholangitis; obstructive liver cirrhosis; PBC
Parent terms: is a autoimmune disease of gastrointestinal tract; is a intrahepatic cholestasis; is a liver cirrhosis; is a primary immunodeficiency disease
Child terms with annotated genes: primary biliary cholangitis 3 (1); Reynolds Syndrome (1); North American Indian Childhood Cirrhosis (1)
